Organism: Homo sapiens
Source: Orphanet rare diseases and associated genes

Associated genes (2):
- PTCH2 (patched 2): disease-causing germline mutation(s), PMID:19208383
- SPECC1L (sperm antigen with calponin homology and coiled-coil domains 1 like): disease-causing germline mutation(s), PMID:21703590

Disease: Tessier number 7 facial cleft
A rare lateral facial cleft characterized by a temporo-zygomatic defect, usually with absence of the zygomatic arch and deformities of the mandibular ramus, condyle, and coronoid process. Associated soft tissue abnormalities include malformations of the ear and hypoplasia or absence of the temporal muscle. Preauricular hair may be absent or divided into two portions. Facial manifestations include macrostomia (with extension of the cleft to the corner of the mouth) and pre-auricular tags. Incomplete clefts may be found in the molar region and between the maxillary tuberosity and pterygoid process.
Identifier: ORPHA:141276
Parent terms: is a Lateral facial cleft
